# apoplexy

Organism: Homo sapiens
Source: Harmonizome dataset GeneRIF Biological Term Annotations
Set type: biological term
Association: gene-biological term associations from literature-supported statements describing functions of genes
Measurement: association by literature curation

A sudden, nonconvulsive loss of neurologic function due to an ischemic or hemorrhagic intracranial vascular event. In general, cerebrovascular accidents are classified by anatomic location in the brain, vascular distribution, etiology, age of the affected individual, and hemorrhagic vs. nonhemorrhagic nature. (From Adams et al., Principles of Neurology, 6th ed, pp777-810). A group of pathological conditions characterized by sudden, non-convulsive loss of neurological function due to BRAIN ISCHEMIA or INTRACRANIAL HEMORRHAGES. Stroke is classified by the type of tissue NECROSIS, such as the anatomic location, vasculature involved, etiology, age of the affected individual, and hemorrhagic vs. non-hemorrhagic nature. (From Adams et al., Principles of Neurology, 6th ed, pp777-810)|A sudden, nonconvulsive loss of neurologic function due to an ischemic or hemorrhagic intracranial vascular event. In general, cerebrovascular accidents are classified by anatomic location in the brain, vascular distribution, etiology, age of the affected individual, and hemorrhagic vs. nonhemorrhagic nature (MeSH).|A sudden loss of neurological function secondary to hemorrhage or ischemia in the brain parenchyma due to a vascular event.|Tissue NECROSIS in any area of the brain, including the CEREBRAL HEMISPHERES, the CEREBELLUM, and the BRAIN STEM. Brain infarction is the result of a cascade of events initiated by inadequate blood flow through the brain that is followed by HYPOXIA and HYPOGLYCEMIA in brain tissue. Damage may be temporary, permanent, selective or pan-necrosis. (Experimental Factor Ontology, EFO_0000712)

Genes (2):
- AIP (AHR interacting HSP90 co-chaperone)
- VEGFA (vascular endothelial growth factor A)
